Organism: Homo sapiens
Source: Harmonizome dataset DrugBank Drug Targets
Set type: drug
Association: protein-drug associations by manual literature curation
Measurement: association by literature curation

Genes (10):
ABCC2 AKT1 CCND1 CYP1A1 CYP1B1 IKBKB JUN MAPK1 MAPK3 TXNRD1

Gene list: Arsenic trioxide
Link: http://www.drugbank.ca/drugs/DB01169
